Organism: Homo sapiens
Source: Enrichr library Rummagene kinases
Set type: gene sets mined from supplementary tables of open-access papers
Resource: https://rummagene.com/

Genes (442):
A4GALT ABCA6 ABCG1 ABR ABRA ACACA ACADVL ACBD3 ACSS2 ACTB ACTG1 ADAM11 ADAM12 ADAMTS1 ADAMTS7 ADAR ADCY9 ADGRE2 ADGRE5 ADRB1 AKR1A1 ALS2CL APEX1 APOBEC2 APOD
ARF6 ARFGAP3 ARHGEF3 ARNT ASAP3 ASB10 ASB14 ASB6 ASIC3 ATF6B ATP2B4 AVEN B3GALT2 B4GALNT3 BCL11A BCL6 BHLHE40 BSG C1R C3 CACNB2 CAP2 CAPN1 CASC3 CAVIN1
CCDC12 CCDC69 CCDC9B CCL2 CCNL2 CD276 CDC42 CDIN1 CDK5RAP3 CEACAM19 CEP112 CERS4 CFAP100 CFD CHDH CITED2 CLASRP CLIC4 CLNK CLPTM1 CNN1 CNN2 CNPPD1 CNTNAP3 CNTNAP3B
CNTNAP3C COASY COL15A1 COL1A1 COL6A2 COL6A3 COMTD1 COQ8A CORO6 COX17 COX20 CPS1 CRIP2 CSF1 CWC25 CYB561A3 DAPK3 DAZAP2 DCP1A DGKA DHRS7B DISC1 DNAH11 DNAH3 DNAJA3
DNAJB1 DNAJC16 DUS3L DUSP22 DUSP3 DXO EDF1 EEF2K EHD4 EIF2B3 EIF2B4 EIF3J ELF3 EML1 EMP2 ENO1 ENO3 ENO4 EPB41 EPHA6 EPM2AIP1 ERBB2 ETNPPL ETS2 EVA1A
EXOC7 EXPH5 FAM107B FAM171A1 FAM219B FAM222B FAM43A FBLIM1 FBN2 FBXO44 FBXW5 FBXW8 FEM1B FGF7 FN1 FN3K FOS FOXK2 FSD2 G0S2 GALNTL6 GBX1 GEM GIMAP8 GIPR
GLCE GLRA1 GMEB1 GNB1 GNG7 GPI GPX3 GRAMD4 GRK5 GRXCR2 H2BC5 HCFC1R1 HDAC1 HEY2 HIVEP3 HMOX2 HOOK2 HRH2 HSDL1 HSPA12A HSPA1B HSPB1 HSPB7 IDH2 IFITM2
IFITM3 IFRD2 IGFBP4 IGSF8 IL17RD INO80 IP6K1 IRX3 ISOC1 ITGA3 JUNB JUP KANK2 KANK3 KCNH5 KLHDC8B KPNA6 KPNB1 LAMA5 LAMTOR2 LARP6 LDHA LHFPL6 LITAF LIX1L
LLGL2 LMNA LOXL2 LPCAT4 LRRC49 LSAMP LZTFL1 LZTR1 MAGIX MAN1C1 MAN2A2 MAP2K1 MAP3K14 MAPKAPK2 MAPKAPK3 MARCHF11 MAST2 MAZ MCTP2 MED11 MED25 MEIS1 MEIS2 METTL16 MGST1
MIB2 MID1IP1 MRPL28 MRPS21 MTA1 MTCH1 MYDGF MYH10 MYH6 MYL6 MYO1E MYO9B NAPA NAT9 NDUFAF1 NDUFAF8 NDUFV1 NEIL1 NFE2L3 NFU1 NIPA1 NIPSNAP3A NIPSNAP3B NKX2-5 NMRK2
NMT1 NPLOC4 NR4A1 NR4A3 NTMT1 NUDT19 NUDT4 NXN OTUD7A P4HB PATJ PBX1 PEX11B PFKFB3 PFKM PFN1 PGM1 PIDD1 PITPNM2 PKM PLA2G2A PLP2 PMP22 PNKP POLD2
POLD4 PPARGC1B PPM1G PPP1R12B PPP1R13L PPP1R16A PPP1R1C PPP1R3C PPP2R5A PPP6R2 PRDM16 PRKACA PRKAR2A PRPF8 PRR11 PRUNE1 PTGES2 PTMA PTMS PTP4A3 PTPA PVR PYGO1 QRFPR RAB11A
RABGGTA RAD23A RASSF3 RBFOX1 RBFOX2 RBM4B RBPMS2 RFX2 RGMA RHOA RHOB RHOT1 RHOT2 RNF114 RNF122 RNF220 RPL3L RPS8 RSU1 RTL8A RTL8B RTL8C RUVBL1 S100A10 S100A4
SAT2 SCART1 SCN1A SCPEP1 SEC14L5 SELENBP1 SELENOK SELENOM SELENOS SERHL SERHL2 SGIP1 SGSM1 SHARPIN SIK2 SIPA1L3 SIRT2 SLC12A6 SLC12A7 SLC1A4 SLC27A4 SLC29A1 SLC2A4 SLC35F1 SLC36A2
SLC41A1 SLC4A3 SLFNL1 SMG6 SNRNP70 SNRPA1 SNRPD2 SNU13 SPAG16 SPAG7 SPDYE4 SPG7 SPHKAP SPSB3 SPTBN5 SRSF10 SSH2 ST6GAL1 STARD3 STARD9 STAT3 SUMF2 SYNGR1 SYNM SYT2
TAC4 TAF6L TBX20 TEAD2 TEAD4 TECR TESC TEX2 TF THOC6 TIMM44 TIMP1 TLL2 TLN2 TMA7 TMA7B TMEM120B TMEM147 TMEM220 TMEM38A TMEM51 TMEM63B TMEM65 TNFRSF19 TOB2
TOGARAM2 TPM2 TRABD TRIM47 TRNAU1AP TRPM7 TUBG2 TUBGCP4 UBE2G1 UBE2O ULK3 UNK UQCR11 USP32 USP39 USP6 VPS35 WIPF2 XBP1 XRCC6 YBX1 ZC3H7B ZFTRAF1 ZNF117 ZNF221
ZNF248 ZNF260 ZNF284 ZNF398 ZNF490 ZNF595 ZNF607 ZNF708 ZNF716 ZNF718 ZNF726 ZNF728 ZNF732 ZNF76 ZNF880 ZNF90 ZNRF3

Gene list: PMC9528698-NIHMS1835045-supplement-Supp Table 11 7.Xlsx-Control TTN-Gene TTN
Study: PMC9528698
